Disease: NEURODEVELOPMENTAL DISORDER WITH HYPOTONIA AND DYSMORPHIC FACIES
Species: Homo sapiens
Database: Rat Genome Database disease ontology annotations
Description: This disease is characterized by global developmental delay and hypotonia apparent from birth.
Identifier: DOID:9001288
Synonyms: NEDHYDF
Parent terms: is a Facies; is a Neurodevelopmental Disorders; is a Muscle Hypotonia
Evidence codes: IAGP association of genotype and phenotype

Genes annotated directly (1):
- GNB2 (G protein subunit beta 2): IAGP from ClinVar; IAGP from OMIM; IAGP from ClinVar PMID:25741868
